# GO0030855 epithelial cell differentiation

Organism: Homo sapiens
Source: miEAA, miRWalk GO mature

microRNAs (87):
- hsa-miR-185-5p
- hsa-miR-15b-5p
- hsa-miR-222-3p
- hsa-miR-20a-5p
- hsa-miR-1180-3p
- hsa-miR-192-5p
- hsa-miR-17-5p
- hsa-miR-373-3p
- hsa-miR-29b-3p
- hsa-miR-200a-3p
- hsa-miR-125a-5p
- hsa-miR-34a-5p
- hsa-miR-34b-5p
- hsa-miR-204-5p
- hsa-miR-29c-3p
- hsa-miR-484
- hsa-miR-124-3p
- hsa-miR-324-3p
- hsa-miR-20b-5p
- hsa-miR-361-5p
- hsa-miR-744-5p
- hsa-miR-205-5p
- hsa-miR-328-3p
- hsa-miR-3943
- hsa-miR-126-3p
- hsa-miR-149-5p
- hsa-miR-34b-3p
- hsa-miR-186-5p
- hsa-miR-330-3p
- hsa-miR-520h
- hsa-miR-181a-5p
- hsa-miR-21-5p
- hsa-miR-93-5p
- hsa-miR-183-5p
- hsa-miR-215-5p
- hsa-miR-25-3p
- hsa-miR-26b-5p
- hsa-miR-150-5p
- hsa-miR-92a-3p
- hsa-miR-200c-3p
- hsa-miR-27b-3p
- hsa-miR-106b-5p
- hsa-miR-134-5p
- hsa-miR-147a
- hsa-miR-19b-1-5p
- hsa-miR-9-5p
- hsa-miR-1-3p
- hsa-miR-503-5p
- hsa-miR-193b-3p
- hsa-miR-16-5p
- hsa-miR-302d-3p
- hsa-miR-504-5p
- hsa-miR-197-3p
- hsa-miR-424-5p
- hsa-miR-99a-5p
- hsa-miR-378a-3p
- hsa-miR-145-5p
- hsa-miR-18a-3p
- hsa-miR-18a-5p
- hsa-miR-15a-5p
- hsa-miR-33a-5p
- hsa-miR-100-5p
- hsa-miR-372-3p
- hsa-miR-130a-3p
- hsa-miR-218-5p
- hsa-miR-133a-3p
- hsa-miR-122-5p
- hsa-miR-520g-3p
- hsa-miR-140-5p
- hsa-miR-141-3p
- hsa-miR-769-3p
- hsa-miR-107
- hsa-miR-212-3p
- hsa-miR-3200-3p
- hsa-miR-195-5p
- hsa-miR-383-5p
- hsa-miR-106a-5p
- hsa-miR-125b-5p
- hsa-miR-130b-3p
- hsa-miR-101-3p
- hsa-miR-29a-3p
- hsa-miR-148b-3p
- hsa-miR-335-5p
- hsa-miR-138-5p
- hsa-miR-200b-3p
- hsa-miR-423-5p
- hsa-miR-615-3p
